Disease: Donohue syndrome
Species: Mus musculus
Database: Alliance of Genome Resources disease annotations
Description: A syndrome that is characterized by protuberant and low-set ears, flaring nostrils, thick lips, enlarged secondary sex organs and overwhelming insulin resistance and has material basis in mutation within the INSR gene causing abnormalities in the insulin receptor.
Identifier: DOID:0050470
Synonyms: leprechaunism; leprechaunism syndrome
Parent terms: is a autosomal recessive disease; is a syndrome; is a Multiple Abnormalities; is a Craniofacial Abnormalities; is a diabetes mellitus
Evidence codes: IEA electronic annotation; TAS traceable author statement

Associated genes (1):
- Insr (insulin receptor): implicated via orthology, IEA based on INSR (Hsa)

Shown not to apply (1):
- Insr : not implicated, TAS (Insr<tm1Dac>) PMID:8528241; TAS (Insr<tm1Jja>) PMID:8612577
